ZNF284 (zinc finger protein 284)
Homo sapiens, ChEA3 tissue library, pancreas

Content: genes co-expressed with the factor in samples of this tissue

Co-expressed genes (300):
RP11-93O17.2, ZNF66, GCM1, RPS2P45, AC008686.1, EMX2, CDKL1, CELF5, SLC25A48, RPGRIP1, CD3G, CTD-2062F14.2, MTHFD2P1, BRD7P1, PPM1N, SLC35G3, GPR85, RP11-638L3.4, RP5-928E24.4, HMGN1P14, RPS3AP46, AC091493.1, AC004386.4, VN1R8P, SCUBE1,
GBP1P1, RPL7AP69, RP11-159K7.1, AK6P2, PRAMEF17, CDY7P, CRB1, RP11-266E8.2, SEC63P2, RP11-480O10.2, OR8B5P, HTATSF1P1, RP11-43P5.1, RP5-964H19.2, DNAJB5P1, RP11-307L3.2, EFR3B, PPP1R12BP1, UBE2HP1, CTD-2299E8.1, OR7E55P, AC025263.3, FGF8, RP11-329N22.2, MTATP8P2,
RP11-382J24.2, RP11-534I8.1, PSMC1P3, RP6-159A1.2, OR7E21P, RP3-455H14.1, OR7E148P, RP11-113I24.1, GNAQP1, KRTAP5-4, LARP1BP1, RP11-66N5.2, RPS5P7, RPL22P18, RP13-383K5.4, RP11-350G24.2, FARSBP1, RP11-531F16.3, MYOG, CTD-3233P19.8, RP11-703I16.3, ZNF736P11Y, SULT1A1, CTAGE12P, CYCSP35,
RP11-1217F2.22, RP11-420K14.1, MSX1, RP11-548N1.1, OR2H2, RP11-104C4.6, TSPY5P, MARK2P8, MTND4P13, OTUD4P1, LMO3, RP11-628J14.1, RP11-472B18.1, SDAD1P2, ZNF72BP, IMPDH1P6, TBR1, AC090453.1, NDUFB4P2, RP4-775C13.1, CDC42SE1, RHD, KLLN, SYCP3, UBE2NL,
DASS-23B5.1, VEZF1P1, UBTFL9, ADRB1, FAM110D, NIFKP4, RP11-364M6.1, ABC7-42418200C9.1, MTND1P14, RPL23AP19, OR7E35P, ALG14, LYPD4, RP11-309P22.1, ERHP1, TPT1P12, IFNL3P1, RPS20P35, PDGFA, RP11-503N18.5, RP11-532L16.1, KB-1980E6.2, RP1-292B18.1, MTND2P40, RP5-994D16.11,
PPIL6, MYADML, GRM3, PGBD4, SDHCP4, CCNDBP1, TMEM239, CMB9-14B22.1, MTND5P21, RPL6P21, ZNF92P2, PCNX2, RNASEH2B, AC010733.5, BCDIN3D, HNRNPA1P47, RP3-341D10.1, RP11-883G10.1, UBTFL11, AC073264.10, RP11-342F17.2, AICDA, RPS3AP5, WIF1, CIBAR1P1,
SHLD2P2, NPM1P14, FUCA1P1, RP11-494M8.1, PPP1R2B, RP11-354K4.1, FAM76A, SRGAP2B, DCUN1D3, GDPGP1, CTD-2538A21.1, CNR2, DLX6, NT5C3AP1, RP11-451G4.2, TPT1P11, KXD1, TTC39C, MS4A10, AC017078.1, ZNF688, RP11-21G15.1, RPL7P36, CT55, MIR9-1HG,
INTS6, RP11-473P24.2, NPM1P11, TUBB4BP7, RP11-347H15.2, EYA1, YWHAQP7, ZNF723, ARIH1, HMGB3P5, AC004938.5, SERBP1P1, AC073055.2, TEX56P, RHOXF2B, DDX6P2, USF1, SHCBP1L, MYO3B, ZNF285, ERBB4, HNRNPA1P28, RP11-792A8.3, CNDP1, OPRK1,
GTF2IRD2P1, AKAP17BP, RPS6P21, SVIL2P, RP4-673D20.6, CD47, SLC13A1, CSF2RA, CCNL2P1, ENO4, WNT3, FGF18, EIF2S2P5, MARVELD2, RP4-791C19.1, RAD51AP1P1, SPMIP2, CACNG2, RP11-163G10.2, RP11-474L11.5, SCRG1, GAN, RP11-383G6.4, SALL3, RP1-34L19.1,
BAG4, RP11-608O8.2, PMS2P5, SDC3, RPL4P1, PPIAL4G, ZNF849P, OFD1P17, ZNF733P, PSG2, RP11-466F5.9, YWHAZP3, RP11-349N19.2, NAP1L1P2, IL5RA, SLC60A2P1, ZNF519P3, KLHL34, GSTA9P, ST13P3, CFAP53, MS4A2, RP11-129B9.1, HSP90AB3P, SERAC1,
HNRNPA1P23, AC013470.6, STAR, RP11-256K7.1, PGK1P2, KIAA1210, TNIP3, RPL7AP64, RP11-613H2.2, LILRA5, RP11-112N23.1, AC015688.3, TUBBP2, RPL23AP48, HS3ST3B1, RP11-362F19.2, RPL7AP31, BROX, RP11-123C21.2, IBA57, ELAVL3, SPATA6, EEF1GP3, RP11-694O4.1, RP11-114M5.1,
TPM4P1, RP11-462L8.2, GPLD1, SENP2, RP11-359H18.2, RP11-179A10.2, ZNF680P1, NDUFAF4P2, GPATCH2, AC083899.1, CSRP3, USP44, ADNP, BNIP3P8, RP11-516A11.1, MTND5P29, AFMID, ZNF736P1Y, KIAA0825, AC108039.1, TMPRSS11B, LRRC37A, RP11-39C10.1, FANCD2, MKRN9P
